# negative regulation of AIM2 inflammasome complex assembly (GO:0140972)

Organism: Homo sapiens
Source: miEAA, GO Annotations indirect mature

microRNAs (2):
hsa-miR-17-5p, hsa-miR-24-3p
